# GOBP_INNATE_IMMUNE_RESPONSE_ACTIVATING_CELL_SURFACE_RECEPTOR_SIGNALING_PATHWAY

Organism: Mus musculus
Source: MSigDB 2026.2.Mm, GO biological process

innate immune response activating cell surface receptor signaling pathway

Members (99):
- Acod1 (aconitate decarboxylase 1)
- Akt1 (Akt serine/threonine kinase 1)
- Ap3b1 (adaptor-related protein complex 3, beta 1 subunit)
- Appl1 (adaptor protein, phosphotyrosine interaction, PH domain and leucine zipper containing 1)
- Appl2 (adaptor protein, phosphotyrosine interaction, PH domain and leucine zipper containing 2)
- Arf6 (ARF GTPase 6)
- Bpifb1 (BPI fold containing family B, member 1)
- C1qtnf4 (C1q and tumor necrosis factor related protein 4)
- Cav1 (caveolin 1, caveolae protein)
- Cd14 (CD14 antigen)
- Cd36 (CD36 molecule)
- Chuk (conserved helix-loop-helix ubiquitous kinase)
- Clec4n (C-type lectin domain family 4, member n)
- Clec7a (C-type lectin domain family 7, member a)
- Cyba (cytochrome b-245, alpha polypeptide)
- Dab2ip (disabled 2 interacting protein)
- Ecsit (ECSIT signalling integrator)
- F2rl1 (F2R like trypsin receptor 1)
- Fcna (ficolin A)
- Fcnb (ficolin B)
- Ffar2 (free fatty acid receptor 2)
- Gdi1 (GDP dissociation inhibitor 1)
- Gusb (glucuronidase, beta)
- Hmgb1 (high mobility group box 1)
- Ifi35 (interferon-induced protein 35)
- Irak1 (interleukin-1 receptor-associated kinase 1)
- Irak2 (interleukin-1 receptor-associated kinase 2)
- Irak4 (interleukin-1 receptor-associated kinase 4)
- Irf3 (interferon regulatory factor 3)
- Klrd1 (killer cell lectin-like receptor, subfamily D, member 1)
- Klre1 (killer cell lectin-like receptor family E member 1)
- Klri1 (killer cell lectin-like receptor family I member 1)
- Klri2 (killer cell lectin-like receptor family I member 2)
- Klrk1 (killer cell lectin-like receptor subfamily K, member 1)
- Lbp (lipopolysaccharide binding protein)
- Letmd1 (LETM1 domain containing 1)
- Lrrfip2 (leucine rich repeat (in FLII) interacting protein 2)
- Ltf (lactotransferrin)
- Ly96 (lymphocyte antigen 96)
- Lyn (Lyn proto-oncogene, Src family tyrosine kinase)
- Map3k7 (mitogen-activated protein kinase kinase kinase 7)
- Masp1 (MBL associated serine protease 1)
- Masp2 (MBL associated serine protease 2)
- Mbl2 (mannose-binding lectin (protein C) 2)
- Mfhas1 (malignant fibrous histiocytoma amplified sequence 1)
- Myd88 (myeloid differentiation primary response gene 88)
- Naglu (alpha-N-acetylglucosaminidase (Sanfilippo disease IIIB))
- Nfkbia (nuclear factor of kappa light polypeptide gene enhancer in B cells inhibitor, alpha)
- Ninj1 (ninjurin 1)
- Nmi (N-myc (and STAT) interactor)
- Nod2 (nucleotide-binding oligomerization domain containing 2)
- Nr1d1 (nuclear receptor subfamily 1, group D, member 1)
- Nr1h3 (nuclear receptor subfamily 1, group H, member 3)
- Oas1a (2'-5' oligoadenylate synthetase 1A)
- Oas1c (2'-5' oligoadenylate synthetase 1C)
- Oas1d (2'-5' oligoadenylate synthetase 1D)
- Oas1e (2'-5' oligoadenylate synthetase 1E)
- Oas1f (2'-5' oligoadenylate synthetase 1F)
- Oas1h (2'-5' oligoadenylate synthetase 1H)
- Peli1 (pellino 1)
- Pik3ap1 (phosphoinositide-3-kinase adaptor protein 1)
- Pik3r1 (phosphoinositide-3-kinase regulatory subunit 1)
- Pja2 (praja ring finger ubiquitin ligase 2)
- Plcg2 (phospholipase C, gamma 2)
- Prkce (protein kinase C, epsilon)
- Ptpn22 (protein tyrosine phosphatase, non-receptor type 22 (lymphoid))
- Rab11fip2 (RAB11 family interacting protein 2 (class I))
- Rab13 (RAB13, member RAS oncogene family)
- Rab7b (RAB7B, member RAS oncogene family)
- Rela (Rela proto-oncogene, NFKB subunit)
- Ripk2 (receptor (TNFRSF)-interacting serine-threonine kinase 2)
- Rnf115 (ring finger protein 115)
- S100a14 (S100 calcium binding protein A14)
- Scimp (SLP adaptor and CSK interacting membrane protein)
- Sqstm1 (sequestosome 1)
- Syk (spleen tyrosine kinase)
- Tax1bp1 (Tax1 (human T cell leukemia virus type I) binding protein 1)
- Tbk1 (TANK-binding kinase 1)
- Ticam1 (TIR domain containing adaptor molecule 1)
- Ticam2 (TIR domain containing adaptor molecule 2)
- Tirap (toll-interleukin 1 receptor (TIR) domain-containing adaptor protein)
- Tlr1 (toll-like receptor 1)
- Tlr2 (toll-like receptor 2)
- Tlr4 (toll-like receptor 4)
- Tlr5 (toll-like receptor 5)
- Tlr6 (toll-like receptor 6)
- Tmem126a (transmembrane protein 126A)
- Tnfaip3 (tumor necrosis factor, alpha-induced protein 3)
- Tnip2 (TNFAIP3 interacting protein 2)
- Tnip3 (TNFAIP3 interacting protein 3)
- Traf3 (TNF receptor-associated factor 3)
- Traf6 (TNF receptor-associated factor 6)
- Trem2 (triggering receptor expressed on myeloid cells 2)
- Tril (TLR4 interactor with leucine-rich repeats)
- Trim32 (tripartite motif-containing 32)
- Tyrobp (TYRO protein tyrosine kinase binding protein)
- Wdfy1 (WD repeat and FYVE domain containing 1)
- Ywhae (tyrosine 3-monooxygenase/tryptophan 5-monooxygenase activation protein, epsilon polypeptide)
- Znrf1 (zinc and ring finger 1)

Exact source: GO:0002220
